Transcription factor: TCF7L1 (transcription factor 7 like 1)
Species: Homo sapiens
Database: ChEA3 tissue library, breast
Content: genes co-expressed with the factor in samples of this tissue

Co-expressed genes (300):
RGMA, SAMD4B, FXYD6, WNK2, SMO, HAPLN3, NFIX, ATN1, MFGE8, ZNF358, ITPKB, ARHGEF10L, CDC42EP1, AHDC1, SOX10, MLXIP, DCHS1, LIMS2, NDRG2, PML, FRMD4A, SKI, DENND2B, ZDHHC8, TCF7L2,
CYYR1, BOC, PRELP, RAB3IL1, EPHB3, GPRC5B, PLEKHG1, GNG7, PLEKHA4, SLC27A1, PLEKHG2, PNMA8B, NFIC, NOTCH3, CBX7, OLFM2, RP5-1187M17.10, FOXC1, CIC, OSR1, NRBP2, NCOR2, RERE, ALPL, NCKAP5L,
ARHGEF40, NUMBL, ZNF469, DAAM2, BRD4, LZTS2, ETV6, NCK2, MEX3A, MAP1S, LMOD1, DIPK2B, MAP2K7, CRYAB, FES, NOTCH4, MAP3K6, HDAC5, DMWD, FBRSL1, SORBS2, BTBD2, OLFML1, LTBP4, MRAS,
ACTA2, COL27A1, LTBP3, CTIF, PLEKHG6, PKD1P6, ADGRA2, AC255361.1, EN1, RASIP1, GRAMD1A, ITGA9, PALD1, SUN2, TECPR1, ADCY4, PPP1R12B, SELENON, ZMIZ2, SLC66A2, RASL12, ZNF865, ARHGEF17, RUSC2, RAB11B,
SORBS3, CYB5R2, LYNX1, AQP1, GPIHBP1, BAHCC1, MYL9, DTNB, TRIM56, TIE1, ENG, MED12, GFOD3P, CYB5R3, C1RL, FOXP4, PIP5K1C, KAZN, CD34, ZSWIM4, TESK1, HSPA12B, PLEKHG4B, KMT2B, GALNT16,
BICRA, ZNF423, SCN4B, GJA4, CX3CL1, MEGF8, PI4KAP2, SYNM, PTGIS, ARHGEF15, TTC22, GGT5, C1QTNF1, NFIB, TTYH1, FLT4, SLIT3, WDTC1, LRP3, EFS, ANKRD11, SH2D3C, PHACTR4, MYH11, CDH5,
HSPG2, AC093162.3, NOS3, ARHGEF25, PPP1R12C, TMEM8B, KANK3, VSTM4, ADAM33, APBA3, SH3BP2, MAP3K11, SSBP3, ARID5A, ZYX, FMO2, PKD1, EHMT2, PTCHD1, ABHD17A, ZDHHC1, MGRN1, PTPRB, NES, SMTN,
GATD1, SEMA3G, SHROOM4, CD300LG, PRR5, CACNA1C, FN3K, MIER2, APBA1, TNS2, STAC2, SIX5, SERPING1, TAGLN, PLVAP, CYGB, CRTC3, COL18A1, MICAL3, ACTG2, CXCL16, PCDH12, ITIH5, JAM2, RBPMS,
MCOLN1, TBX1, ADAMTS5, AL513122.2, TRIOBP, RAMP2, CAMTA2, PDZRN3, SCARF1, DMPK, TCN2, A2M, RP11-1212A22.1, OBSCN, ZC3H7B, BTNL9, CLEC14A, NISCH, RALGDS, PALM, FBLN2, GSN, DAB2IP, PPM1F, GARRE1,
LSP1, SEMA6C, MIB2, EBF1, SRRM1, DOC2B, DEPP1, LPP, TBC1D17, EZH1, PALMD, PDE2A, PLEKHH3, USP36, SH2B2, MEOX1, DNM1, CPXM2, GABRP, KDR, TNK2, INPP5E, TRAPPC12, CNN1, MAU2,
MFAP4, WIZ, ISLR, PHLPP1, HGSNAT, RASD2, RNPEPL1, POLRMT, KRABD3, ADAMTS7, KMT2E, TMEM259, IRS2, VWF, ZNF618, AUTS2, CAPN10, PHLDB1, DAPK2, GDPD5, MT-ND5, SYNPO, SIK2, STAT5A, GNA11,
TNS1, EGFLAM, TEK, DVL3, TUBGCP6, CC2D1A, SIDT2, TBKBP1, VAMP2, DLL4, C15orf40, SHE, CPAMD8, LDB2, TGFB1I1, PELP1, HSPB2-C11orf52, CD248, VANGL2, PPARD, EP300, ANGPTL2, TSPAN14, SPEN, MYLK
